microRNA set: AGGAGUG
Species: Arabidopsis thaliana
Database: miEAA, miRBase Seed family mature

microRNAs (1):
ath-miR398a-5p
